Structure: somatic cell
Species: Caenorhabditis briggsae
Database: WormBase anatomy annotations
Description: Nucleated cell which has a diploid set of chromosomes.
Identifier: WBbt:0008378
Parent terms: is a Cell

Genes expressed here (1):
- Cbr-csr-1 (Protein CBR-CSR-1): WBPaper00046163
